Structure: parachordal cartilage
Species: Danio rerio
Database: Alliance of Genome Resources curated wild-type expression
Description: Rod-shaped paired cartilages on either side of the notochord. They unite, forming the base of the chondrocranium and are replaced by the prootic bones.
Identifier: ZFA:0001423
Synonyms: parachordal cartilages
Parent terms: is a chondrocranium cartilage; part of otic region; part of occipital region; part of neurocranium
Child terms with annotated genes: basal plate cartilage (1)
Aspect: zebrafish anatomy

Genes expressed here (17):
- col10a1a (collagen, type X, alpha 1a): (Larval:Day 6, RNA in situ) PMID:16292774; (Larval:Day 4, RNA in situ) PMID:16292774
- col2a1a (collagen, type II, alpha 1a): (Hatching:Long-pec, RNA in situ) PMID:17471504; (Larval:Protruding-mouth, RNA in situ) PMID:17471504
- ihha (Indian hedgehog signaling molecule a): (Larval:Day 4, RNA in situ) PMID:16292774; (Larval:Day 6, RNA in situ) PMID:16292774
- col11a1b (collagen, type XI, alpha 1b): (Larval:Protruding-mouth, RNA in situ) PMID:20647059
- cnmd (chondromodulin): (Larval:Days 21-29, RNA in situ) PMID:24608635
- dcn (decorin): (Hatching:Long-pec, RNA in situ) PMID:19211552
- ucmab (upper zone of growth plate and cartilage matrix associated b): (Larval:Day 5, RNA in situ) PMID:21839171; (Larval:Days 21-29, RNA in situ) PMID:24608635
- ihhb (Indian hedgehog signaling molecule b): (Larval:Day 6, RNA in situ) PMID:16292774
- col11a1a (collagen, type XI, alpha 1a): (Larval:Protruding-mouth, RNA in situ) PMID:20647059
- ptch2 (patched 2): (Larval:Day 6, RNA in situ) PMID:16292774
- col1a2 (collagen, type I, alpha 2): (Larval:Days 21-29, RNA in situ) PMID:24608635
- atoh8 (atonal bHLH transcription factor 8): (Larval:Day 5, RNA in situ) PMID:40152384
- bmper (BMP binding endothelial regulator): (Larval:Days 21-29, RNA in situ) PMID:24608635
- bhlhe41 (basic helix-loop-helix family, member e41): (Hatching:Pec-fin, RNA in situ) PMID:19578937; (Larval:Protruding-mouth, RNA in situ) PMID:19578937
- emilin1b (elastin microfibril interfacer 1b): (Hatching:Long-pec, RNA in situ) PMID:18095348
- col5a1 (collagen type V alpha 1 chain): (Larval:Protruding-mouth, RNA in situ) PMID:20647059
- col11a2 (collagen, type XI, alpha 2): (Larval:Protruding-mouth, RNA in situ) PMID:20647059; (Hatching:Long-pec, RNA in situ) PMID:19638309; 1 more

Further genes annotated to more specific terms (1):
uxs1
